ATP-binding cassette transporter A1 (ABCA1)
Therapeutic Target Database, successful target

Gene: ABCA1
Synonyms: Cholesterol mobilizing transporter ABCA1; Cholesterol efflux regulatory protein; CERP; ATP-binding cassette transporter (ABCA1) transmembrane protein; ATP-binding cassette sub-family A member 1; ATP-binding cassette 1; ABC1; ABC-1
Class: ABC transporter
EC number: EC 7.6.2.1
Function: Involved in the efflux of intracellular cholesterol and phospholipids and their transfer to apoliproteins to form nascent high density lipoproteins/HDLs. cAMP-dependent and sulfonylurea-sensitive anion transporter.

Drugs by highest clinical status
Approved: Probucol (modulator)
Discontinued in Phase 1: RG-7273 (inducer)
Investigative: RG7232 (modulator)
